jf1
Homo sapiens, Enrichr library Jensen TISSUES

Set type: genes or proteins expressed in a tissue or cell type
Resource: http://tissues.jensenlab.org/

Genes (13):
- ASB4 (ankyrin repeat and SOCS box containing 4)
- CALHM1 (calcium homeostasis modulator 1)
- CCNB1IP1 (cyclin B1 interacting protein 1)
- CDKN2B (cyclin dependent kinase inhibitor 2B)
- ECEL1 (endothelin converting enzyme like 1)
- EDNRB (endothelin receptor type B)
- EIF1 (eukaryotic translation initiation factor 1)
- FPGT-TNNI3K (FPGT-TNNI3K readthrough)
- GABRG1 (gamma-aminobutyric acid type A receptor subunit gamma1)
- HCCAT5 (hepatocellular carcinoma associated transcript 5)
- PMCH (pro-melanin concentrating hormone)
- RLN1 (relaxin 1)
- SOD3 (superoxide dismutase 3)
